Organism: Homo sapiens
Source: miEAA, GO Annotations indirect mature

microRNAs (13):
- hsa-miR-106b-5p
- hsa-miR-17-5p
- hsa-miR-181d-5p
- hsa-miR-20a-5p
- hsa-miR-20b-5p
- hsa-miR-30a-5p
- hsa-miR-30b-5p
- hsa-miR-30c-5p
- hsa-miR-30d-5p
- hsa-miR-30e-5p
- hsa-miR-409-3p
- hsa-miR-519d-3p
- hsa-miR-93-5p

microRNA set: endothelial cell chemotaxis to vascular endothelial growth factor (GO:0090668)
